Compounds and their targets, Probes & Drugs
Organism: Homo sapiens

PD169632: XIAP (covalent; biochemical pActivity 8.04; cellular pActivity 8.04)
BV6: XIAP (inhibitor; biochemical pActivity 8.89); BIRC2 (inhibitor; biochemical pActivity 6.94)
PD059393: XLNA (inhibitor; covalent); CEX (inhibitor; covalent); CEL5A (inhibitor; covalent)
PD193536: XLNA (inhibitor; covalent); CEX (inhibitor; covalent); XYL11 (inhibitor; covalent)
PD194704: XLND (inhibitor; covalent)
PD201969: XPNPEP1 (biochemical pActivity 4.64); PEPD (biochemical pActivity 6.08); RORC (biochemical pActivity 5.25)
VERDINEXOR: XPO1 (cellular pActivity 7.62)
KPT-185: XPO1 (cellular pActivity 7.8); CRM1 (inhibitor; covalent)
Eltanexor Z-isomer: XPO1 (cellular pActivity 8.15); CRM1 (inhibitor; covalent)
PD167961: XPO1 (covalent; biochemical pActivity 7.6; cellular pActivity 7.6)
PD167963: XPO1 (covalent; biochemical pActivity 8.0; cellular pActivity 8.0)
Felezonexor: XPO1 (inhibitor)
LEPTOMYCIN B: XPO1 (inhibitor; covalent; biochemical pActivity 9.0; cellular pActivity 9.0); CRM1 (inhibitor; covalent)
PD194489: XYLA (inhibitor; covalent)
PD194667: XYN2 (inhibitor; covalent)
PD194679: XYN2 (inhibitor; covalent)
PD194685: XYN2 (inhibitor; covalent)
PD193804: XYNB (inhibitor; covalent)
PD194114: YAGE (substrate; covalent)
PD011577: YAP1 (biochemical pActivity 6.13)
H-Tyr-Tyr-OH: YARS1 (biochemical pActivity 5.42); SLC15A1 (cellular pActivity 4.22)
PD194358: YCBB (inhibitor; covalent); DACA (inhibitor; covalent); LDTB (inhibitor; covalent)
Cdk1/2 inhibitor III: YCK2 (biochemical pActivity 6.33)
PD135529: YES1 (biochemical pActivity 8.26); FGFR1 (biochemical pActivity 6.92); SRC (covalent; biochemical pActivity 8.3)
PD194443: YICI (inhibitor; covalent); XYL31A (inhibitor; covalent)
PD195045: YIHT (substrate; covalent)
PD005940: YOPH (biochemical pActivity 4.22)
phenyl ethenesulfonate: YOPH (inhibitor; covalent)
PD194423: YPT7 (covalent)
PD194425: YPT7 (covalent)
PD194427: YPT7 (covalent)
YTHDC1-IN-1: YTHDC1 (binding agent; biochemical pActivity 7.31)
ERK5-IN-2: YTHDC1 (biochemical pActivity 5.26); MAPK7 (cellular pActivity 5.8)
PD194650: YWHAB (biochemical pActivity 4.09); SFN (stabiliser; covalent)
PD193542: YWHAB (biochemical pActivity 4.19); SFN (stabiliser; covalent)
PD209717: YWHAH (biochemical pActivity 4.46); KCNH2 (biochemical pActivity 4.46)
PD079262: YWHAQ (biochemical pActivity 7.16); YWHAB (biochemical pActivity 7.16); YWHAH (biochemical pActivity 7.16)
Fusicoccin: YWHAZ (biochemical pActivity 6.16)
TTFB: ZACN (antagonist; biochemical pActivity 5.5)
PD218859: ZAP70 (biochemical pActivity 5.4); SYK (biochemical pActivity 4.74); JAK2 (biochemical pActivity 5.43)
